RCOR1 human tf ARCHS4 coexpression
Homo sapiens, Enrichr library ARCHS4 TFs Coexp

Set type: genes whose expression correlates most with the named gene across public RNA-seq samples
Resource: http://amp.pharm.mssm.edu/archs4

Genes (299):
ABCC1, ACIN1, ACTR2, ADAR, ADIPOR2, AGFG1, AHCTF1, AKT1, ANKRD52, ANP32A, AP5B1, APH1A, APLP2, ARAP1, ARHGAP19, ARHGEF2, ASXL2, ATP11B, ATP13A3, ATXN1L, ATXN2L, ATXN7L3, AXIN1, B4GALT5, BAZ2A,
BLTP2, BRPF3, CBL, CCDC15, CDC42BPB, CDK12, CERS2, CHD4, CHD8, CHST15, CIZ1, CLINT1, CLTC, CMTR1, CNOT1, CNOT11, CPSF7, CPT1A, CSDE1, CTC-559E9.13, CTDP1, CTDSP2, DCAF15, DDX3X, DDX42,
DHX38, DIAPH1, DLST, DNAJC13, DNM2, DOCK2, EEF2, EHBP1L1, EIF3B, EIF4G1, EIF4H, EP300, ERF, ESYT2, ETF1, FAM120A, FAM168B, FBRS, FLII, FOSL2, FRAT2, FUBP3, GAB2, GANAB, GATAD2A,
GBF1, GCN1, GLYR1, GNA13, GNB2, GRK2, GSPT1, HCFC1, HDGF, HIPK1, HIRA, HNRNPL, HNRNPUL1, HNRNPUL2, HNRNPUL2-BSCL2, HUWE1, ICE1, IGF2R, IL17RA, ILRUN, INCENP, INPPL1, IPMK, IPO7, IPO8,
IQGAP1, ISY1-RAB43, ITPRIP, KDM1B, KDM2A, KDM3B, KDM5C, KDM6B, KDM7A, KHNYN, KHSRP, KIAA0753, KLF13, KLF16, KLHL2, KMT2D, KPNB1, LARP1, LASP1, LDB1, LMNB1, LMNB2, LRP10, LRRC59, LYN,
MAML1, MAP3K3, MAPK1, MAPK14, MAPKAPK2, MARK2, MCL1, MCM3AP, MED12, MED13, MED13L, MED15, MEGF9, MFN2, MKI67, MLEC, MSN, MTMR3, MTPN, MXD1, MYH9, MYO9B, N4BP1, NACC1, NADK,
NBEAL2, NCAPD2, NCF2, NCOA4, NOP9, NOTCH2, NR2C2, NSD1, NUFIP2, NUMB, NUP153, NUP188, NUP205, ODC1, OSBP, OTUD4, OXSR1, PABPC1, PABPC4, PACSIN2, PAK2, PARP4, PATL1, PBX2, PCNX3,
PCYT1A, PDCD6IP, PDS5A, PICALM, PIEZO1, PIP5K1A, PLBD1, POM121, POM121C, PPIF, PPP1R3D, PPP6R1, PPTC7, PREX1, PRKCD, PRPF8, PRRC2A, PTBP1, PTBP3, PTPRJ, PURB, PXN, RAB35, RAD23B, RALGAPB,
RAPGEF1, RCC2, RELT, REXO1, RNF146, RNF169, RNPEP, RP11-488L18.4, RP11-608O8.2, RPS6KA1, RPS6KA4, RXRA, SBNO2, SEC16A, SENP3, SETD1A, SETD1B, SF1, SF3A1, SH3BP1, SH3BP5L, SLC6A6, SLK, SMARCD2, SMC4,
SMCR8, SMG7, SND1, SNRNP200, SP1, SP3, SPOPL, SRF, SRRM2, STK24, STK40, STRN, SUPT6H, SZRD1, TACC3, TAF15, TCF20, TENT4A, TET3, TFDP1, TGOLN2, TICRR, TLN1, TLR4, TLR8,
TM9SF3, TMEM164, TOP1, TPD52L2, TPX2, TRAF7, TRAPPC10, TREM1, TRIM25, TRIM28, TRIP12, TRRAP, TTC3P1, U2AF2, UBE2Z, UBE3C, UBN1, UBP1, UBQLN1, UBR4, UBR5, UBTF, UGGT1, UHMK1, UPF1,
USP24, USP32, USP7, VASP, VPS37C, WAPL, WDR1, WDR26, WDTC1, WNK1, WWC3, XPO6, XPO7, YBX1, ZBTB7B, ZCCHC2, ZDHHC20, ZDHHC5, ZDHHC7, ZFP91, ZNF217, ZNF589, ZNF592, ZNF609
